# ellagic acid TTD 00007809

Organism: Homo sapiens
Source: Enrichr library DSigDB
Set type: genes related to a drug: targets, kinase assay hits, perturbation signatures and literature links
Resource: http://tanlab.ucdenver.edu/DSigDB/DSigDBv1.0/

Genes (77):
ABL1, APEX1, APOBEC3G, BAZ2B, BCL2L1, BLM, CA1, CA12, CA14, CA2, CA4, CA6, CA9, CBFB, CSNK2A1, CTDSP1, CYP1A2, CYP2C19, DLD, DNMT1, EHMT2, EIF4G1, ESR1, ESR2, FASN,
FEN1, GAPDH, GLS, GNAI1, GNAO1, GRK2, GSK3B, GSTO1, HBB, HKDC1, HPGD, HSD17B10, HSPA1A, HSPA1B, HSPA8, IL1B, KDM4A, KDM4E, MAPK1, MAPT, MCL1, MPI, NR2E3, PAFAH1B2, PAFAH1B3,
PAFAH2, PLA2G7, PLK1, POLB, POLH, POLI, POLK, PPP1CA, PREPL, PTPN5, RECQL, RGS12, RGS7, RGS8, RIN1, RUNX1, SIX1, SMAD3, SQLE, SUMO1, SYK, TDP1, TNNC1, TNNI3, TNNT2,
USP2, VDR
